Organism: Drosophila melanogaster
Source: FlyBase gene groups

Protein o-mannosyltransferases (POMANT) (6):
- Tmtc1 (Transmembrane O-mannosyltransferase targeting cadherins 1)
- Tmtc4 (Transmembrane O-mannosyltransferase targeting cadherins 4)
- Tmtc2 (Transmembrane O-mannosyltransferase targeting cadherins 2)
- rt (rotated abdomen)
- tw (twisted)
- Tmtc3 (Transmembrane O-mannosyltransferase targeting cadherins 3)

Unclassified mannosyltransferases (MANT-U) (4):
- CG6659 (uncharacterized protein)
- Dpm1 (Dolichyl-phosphate mannosyltransferase subunit 1)
- egh (egghead)
- CG15914 (uncharacterized protein)

Dolichyl pyrophosphate mannosyltransferases (PPDMANT) (6):
- Alg1 (ALG1, chitobiosyldiphosphodolichol beta-mannosyltransferase)
- Alg11 (ALG11, alpha-1,2-mannosyltransferase)
- Alg12 (Alg12 alpha-1,6-mannosyltransferase)
- Alg2 (ALG2, alpha-1,3/1,6-mannosyltransferase)
- Alg3 (ALG3, alpha-1,3- mannosyltransferase)
- Alg9 (ALG9, alpha-1,2-mannosyltransferase)

Gpi mannosyltransferases (GPIMANT) (4):
PIG-B, PIG-M, PIG-V, PIG-Z

Gene group: Mannosyltransferases (MANT)
Identifier: FBgg0001296
Parent terms: subgroup of Hexosyltransferases (HEXT)
Child terms with annotated genes: Protein o-mannosyltransferases (POMANT) (6); Unclassified mannosyltransferases (MANT-U) (4); Dolichyl pyrophosphate mannosyltransferases (PPDMANT) (6); Gpi mannosyltransferases (GPIMANT) (4)
